canonical glycolysis
Xenopus laevis, Gene Ontology annotations

The glycolytic process that begins with the conversion of glucose to glucose-6-phosphate by glucokinase activity. Glycolytic processes are the chemical reactions and pathways resulting in the breakdown of a carbohydrate into pyruvate, with the concomitant production of a small amount of ATP.

Identifier: GO:0061621
Parent terms: is a glucose catabolic process; is a glycolytic process through glucose-6-phosphate
Aspect: biological process
Evidence codes: ISS sequence or structural similarity

Genes annotated directly (1):
- foxk2.L (forkhead box K2 L homeolog): acts upstream of, ISS
